extracellular vesicle (GO:1903561)
Homo sapiens, miEAA, GO Annotations mature

microRNAs (100):
hsa-miR-921 hsa-miR-152-3p hsa-miR-92b-3p hsa-miR-1203 hsa-miR-103a-3p hsa-let-7c-5p hsa-miR-4481 hsa-let-7d-5p hsa-miR-130a-3p hsa-miR-29b-3p hsa-miR-27a-3p hsa-miR-122-5p hsa-miR-29a-3p hsa-miR-185-5p hsa-miR-422a hsa-miR-194-5p hsa-miR-198 hsa-miR-3678-3p hsa-miR-221-3p hsa-miR-378d hsa-miR-106a-5p hsa-miR-2113 hsa-miR-3135b hsa-miR-100-5p hsa-miR-125b-5p
hsa-miR-19a-3p hsa-miR-26a-5p hsa-miR-3714 hsa-miR-27b-3p hsa-miR-93-5p hsa-miR-125a-5p hsa-miR-106b-5p hsa-miR-16-5p hsa-miR-411-3p hsa-miR-4638-5p hsa-miR-365a-5p hsa-miR-23b-3p hsa-miR-320e hsa-miR-513a-5p hsa-miR-1908-5p hsa-miR-2392 hsa-miR-320b hsa-miR-30d-5p hsa-miR-378i hsa-miR-494-3p hsa-miR-3679-5p hsa-miR-24-3p hsa-miR-4476 hsa-miR-22-3p hsa-miR-15b-5p
hsa-miR-4632-3p hsa-miR-30c-5p hsa-miR-214-3p hsa-miR-23a-5p hsa-miR-451a hsa-miR-4787-5p hsa-miR-378e hsa-miR-21-5p hsa-miR-135a-3p hsa-miR-215-5p hsa-miR-151b hsa-miR-30b-5p hsa-miR-148a-3p hsa-miR-193a-3p hsa-miR-378c hsa-miR-107 hsa-miR-4741 hsa-miR-29c-3p hsa-miR-4484 hsa-miR-320d hsa-miR-15a-5p hsa-miR-19b-3p hsa-miR-4749-5p hsa-miR-20a-5p hsa-let-7b-5p
hsa-miR-99a-5p hsa-miR-26b-5p hsa-miR-4505 hsa-miR-20b-5p hsa-miR-222-3p hsa-miR-3616-3p hsa-miR-34a-5p hsa-miR-1307-3p hsa-miR-17-5p hsa-miR-126-3p hsa-miR-30e-5p hsa-miR-30a-5p hsa-miR-320c hsa-miR-101-3p hsa-miR-192-5p hsa-miR-92a-3p hsa-let-7a-5p hsa-miR-4467 hsa-miR-23a-3p hsa-miR-122-3p hsa-miR-4324 hsa-miR-658 hsa-miR-191-5p hsa-miR-4257 hsa-let-7i-5p
